Transcription factor: ZNF276 (zinc finger protein 276)
Species: Homo sapiens
Database: TransmiR v3, ChIP-seq

Level 1: binding at a predicted promoter (17):
- hsa-mir-4441
- hsa-mir-4503
- hsa-mir-6728
- hsa-mir-6800
- hsa-mir-4485
- hsa-mir-6859-2
- hsa-mir-4793
- hsa-mir-4683
- hsa-mir-1302-10
- hsa-mir-12136
- hsa-mir-2467
- hsa-mir-1302-3
- hsa-mir-3680-2
- hsa-mir-626
- hsa-mir-4440
- hsa-mir-7-3
- hsa-mir-340

Level 2: binding at a promoter supported by high-throughput data (11):
hsa-mir-2909, hsa-mir-3127, hsa-mir-3680-1, hsa-mir-5000, hsa-mir-5001, hsa-mir-5089, hsa-mir-613, hsa-mir-6749, hsa-mir-6750, hsa-mir-6816, hsa-mir-6859-3
